5-HT 2C receptor (HTR2C)
Therapeutic Target Database, successful target

Gene: HTR2C
Synonyms: Serotonin receptor 2C; HTR1C; 5HT-1C; 5-hydroxytryptamine receptor 2C; 5-hydroxytryptamine receptor 1C; 5-HTR2C; 5-HT2C receptor; 5-HT2C; 5-HT1C; 5-HT-2C; 5-HT-1C
Class: GPCR rhodopsin
Function: Functions as a receptor for various drugs and psychoactive substances, including ergot alkaloid derivatives, 1-2,5,-dimethoxy-4-iodophenyl-2-aminopropane (DOI) and lysergic acid diethylamide (LSD). Ligand binding causes a conformation change that triggers signaling via guanine nucleotide-binding proteins (G proteins) and modulates the activity of down-stream effectors. Beta-arrestin family members inhibit signaling via G proteins and mediate activation of alternative signaling pathways. Signaling activates a phosphatidylinositol-calcium second messenger system that modulates the activity of phosphatidylinositol 3-kinase and down-stream signaling cascades and promotes the release of Ca(2+) ions from intracellular stores. Regulates neuronal activity via the activation of short transient receptor potential calcium channels in the brain, and thereby modulates the activation of pro-opiomelacortin neurons and the release of CRH that then regulates the release of corticosterone. Plays a role in the regulation of appetite and eating behavior, responses to anxiogenic stimuli and stress. Plays a role in insulin sensitivity and glucose homeostasis. G-protein coupled receptor for 5-hydroxytryptamine (serotonin).

Drugs by highest clinical status
Approved: Lorcaserin (agonist); Tramadol (modulator); Mirtazapine (antagonist); Methysergide (antagonist); Nefazodone (antagonist); Metergolin (antagonist)
Phase 3: SR46349B (modulator); Eltoprazine (antagonist); M100907 (inhibitor)
Phase 2: ATHX-105 (agonist); PRX00933 (agonist); Puerarin (modulator); Vabicaserin (modulator); Nuplazid
Phase 1: Tedatioxetine (modulator)
Patented: Heteroaryl-azepine derivative 10 (agonist); Heteroaryl-azepine derivative 7 (agonist); PMID26609882-Compound-83 (agonist); Benzazepine derivative 4 (agonist); Heteroaryl-azepine derivative 14 (agonist); PMID26609882-Compound-58 (antagonist); Heteroaryl-azepine derivative 2 (agonist); Heteroaryl-azepine derivative 12 (agonist); Benzazepine derivative 1 (agonist); Tricyclic pyrrolidine derivative 3 (agonist); Heteroaryl-azepine derivative 1 (agonist); Heteroaryl-azepine derivative 5 (agonist); Tricyclic pyrrolidine derivative 2 (agonist); Heteroaryl-azepine derivative 4 (agonist); Heteroaryl-azepine derivative 8 (agonist); Heteroaryl-azepine derivative 15 (agonist); Benzazepine derivative 5 (agonist); Aryl piperazine derivative 10 (agonist); Benzazepine derivative 6 (agonist); Heteroaryl-azepine derivative 11 (agonist); Benzazepine derivative 3 (agonist); Heteroaryl-azepine derivative 13 (agonist); Aryl piperazine derivative 8 (agonist); Heteroaryl-azepine derivative 9 (agonist); Tricyclic pyrrolidine derivative 1 (agonist); Benzazepine derivative 2 (agonist); Heteroaryl-azepine derivative 3 (agonist); Chromene derivative 1 (agonist); Tricyclic pyrrolidine derivative 4 (agonist); Heteroaryl-azepine derivative 6 (agonist); Quinoline derivative 2 (agonist); Aryl piperazine derivative 9 (agonist); Pyrimidine derivative 29 (antagonist); Pyrimidine derivative 26 (antagonist); Pyrimidine derivative 23 (antagonist); Pyrimidine derivative 25 (antagonist); Pyrimidine derivative 27 (antagonist); Pyrimidine derivative 28 (antagonist); Pyrimidine derivative 24 (antagonist)
Discontinued in Phase 3: Deramciclane (modulator); Ritanserin (antagonist)
Discontinued in Phase 2: MCPP (agonist)
Discontinued in Phase 1: SB-247853 (agonist); R-1065 (agonist)
Terminated: Org-37684 (agonist); SDZ-SER-082 (modulator); ICI-169369 (modulator); Ro-60-0175 (inhibitor); LY53857 (antagonist)
Investigative: N-(pyridin-3-yl)indoline-1-carboxamide (inhibitor); 4-(piperazin-1-yl)thieno[3,2-d]pyrimidine (inhibitor); Cyclo[(6-bromotryptophan)arginine] (inhibitor); 4-(piperazin-1-yl)thieno[2,3-d]pyrimidine (inhibitor); MK-212 (modulator); CP-809101 (agonist); FR260010 (antagonist); 6-bromo-2'-de-N-methylaplysinopsin (inhibitor); 4-(piperazin-1-yl)furo[3,2-c]pyridine (inhibitor); 6-(piperazin-1-yl)-9-propyl-9H-purine (inhibitor); 6-methyl-4-(piperazin-1-yl)furo[2,3-d]pyrimidine (inhibitor); SB 243213 (agonist); N-(6-phenoxypyridin-3-yl)-1H-indole-3-carboxamide (inhibitor); 1-(2-Dimethylamino-ethyl)-1H-indol-4-ol (inhibitor); 4-(piperazin-1-yl)-7H-pyrrolo[2,3-d]pyrimidine (inhibitor); LY334362 (antagonist); 4-(piperazin-1-yl)thieno[3,2-c]pyridine (inhibitor); 1-(piperazin-1-yl)isoquinoline (inhibitor); 6-bromo-8-(piperazin-1-yl)imidazo[1,2-a]pyrazine (inhibitor); CSC-500297 (agonist); BVT 933 (antagonist); RS-102,221 (inhibitor); WAY-163909 (agonist); Aplysinopsin (inhibitor); (R,S)-1-(5-bromo-1H-indol-1-yl)propan-2-amine (inhibitor); (2S)-1-(1H-furo[2,3-g]indazol-1-yl)propan-2-amine (inhibitor); 3-(2-Dimethylamino-ethyl)-2-methyl-1H-indol-4-ol (inhibitor); SB 204741 (antagonist); (2S)-1-(6-fluoro-1H-indazol-1-yl)propan-2-amine (inhibitor); (R,S)-1-(5-methyl-1H-indol-1-yl)propan-2-amine (inhibitor); 2-(piperazin-1-yl)-5,6,7,8-tetrahydroquinoline (inhibitor); 6-chloro-N-(pyridin-3-yl)indoline-1-carboxamide (inhibitor); 6-bromoaplysinopsin (inhibitor); (R,S)-1-(5-fluoro-1H-indol-1-yl)propan-2-amine (inhibitor); (R,S)-1-(6-fluoro-1H-indol-1-yl)propan-2-amine (inhibitor); N-3'-ethylaplysinopsin (inhibitor); (R,S)-1-(5-chloro-1H-indol-1-yl)propan-2-amine (inhibitor); (S)-1-(5,6-difluoro-1H-indol-1-yl)propan-2-amine (inhibitor); (2S)-1-(5-fluoro-1H-indazol-1-yl)propan-2-amine (inhibitor); 5-chloro-N-(pyridin-3-yl)indoline-1-carboxamide (inhibitor); [3H]mesulergine (antagonist); 3-(2-Dimethylamino-ethyl)-1H-indol-6-ol (inhibitor); SB 242084 (antagonist); VER-3323 (inhibitor); BW723C86 (agonist); (2S)-1-(6-methoxy-1H-indazol-1-yl)propan-2-amine (inhibitor); VER-5593 (inhibitor); 1-((S)-2-aminopropyl)-7-chloro-1H-indazol-6-ol (inhibitor); 1-((S)-2-aminopropyl)-7-fluoro-1H-indazol-6-ol (inhibitor); SB 228357 (antagonist); 3-Dimethylaminomethyl-1H-indol-4-ol (inhibitor); [2-(4-Fluoro-1H-indol-3-yl)-ethyl]-dimethyl-amine (inhibitor); [125I]DOI (agonist); 3-(2-Dimethylamino-propyl)-1H-indol-4-ol (inhibitor); (E)-2-(4-fluorostyryl)-5-(phenylsulfinyl)pyridine (inhibitor); BARETTIN (inhibitor); TQ-1017 (agonist); AL-37350A (agonist); 1-Butyl-3-(2-dimethylamino-ethyl)-1H-indol-4-ol (inhibitor); SB 221284 (antagonist)
Investigative: VER-5384 (inhibitor); 1-(2-aminoethyl)-1H-indazol-6-ol (inhibitor); YM-348 (inhibitor); 1-((S)-2-aminopropyl)-7-iodo-1H-indazol-6-ol (inhibitor); SB 215505 (antagonist); VER-2692 (inhibitor); Org 12962 (agonist); 1-((S)-2-aminopropyl)-7-methyl-1H-indazol-6-ol (inhibitor); 7,8,9,10-tetrahydro-6H-furo-[2,3-g][3]benzazepine (inhibitor); 3-(2-Dimethylamino-ethyl)-1-methyl-1H-indol-4-ol (inhibitor); 6,7-dichloro-2,3,4,5-tetrahydro-1H-3-benzazepine (inhibitor); 3-Dimethylaminomethyl-1-methyl-1H-indol-4-ol (inhibitor); spiramide (antagonist); EGIS-7625 (antagonist); 3-(3-Dimethylamino-propyl)-1H-indol-4-ol (inhibitor); 7,8,9,10-tetrahydro-6H-furo-[3,2-g][3]benzazepine (inhibitor); 1-((R)-2-aminopropyl)-1H-indazol-6-ol (inhibitor); 3-(2-Pyrrolidin-1-yl-ethyl)-1H-indol-4-ol (inhibitor); 5-chloro-4-ethyl-3,4-dihydroquinazolin-2-amine (inhibitor); [3H]LSD (agonist); 2-(5-Methoxy-1H-indol-3-yl)-1-methyl-ethylamine (inhibitor); norfluoxetine (antagonist); 5-MEO-DMT (inhibitor); cyamemazine (antagonist); 3-(2-Amino-propyl)-1H-indol-5-ol (inhibitor); 5-chloro-4-methyl-3,4-dihydroquinazolin-2-amine (inhibitor); WAY-208466 (inhibitor); 8-methoxy-4-methyl-3,4-dihydroquinazolin-2-amine (inhibitor); PG-01037 (inhibitor); SB 216641 (agonist); CHLOROPHENYLPIPERAZINE (inhibitor); WAY-466 (inhibitor); MPDT (antagonist); OCTOCLOTHEPIN (inhibitor); METHYLENEDIOXYMETHAMPHETAMINE (agonist); m-chlorophenylpiperazine (agonist); 5-chloro-3,4-dihydroquinazolin-2-amine (inhibitor); 1-((S)-2-aminopropyl)-1H-indazol-6-ol (inhibitor); 5,6-dichloro-3,4-dihydroquinazolin-2-amine (inhibitor); alpha-methyl-5-HT (agonist); BRL-15572 (agonist); SB-271046 (inhibitor); 5-CT (agonist); TFMPP (agonist); SEROTONIN (inhibitor); (+/-)-nantenine (inhibitor); 4-(4-butylpiperidin-1-yl)-1-o-tolylbutan-1-one (inhibitor)
